Organism: Drosophila melanogaster
Source: Alliance of Genome Resources disease annotations
Evidence codes: IEA electronic annotation

Associated genes (39):
- Ama (Amalgam): marker via orthology, IEA based on NTM (Hsa)
- asp (abnormal spindle): marker via orthology, IEA based on ASPM (Hsa)
- aurA (aurora A): marker via orthology, IEA based on AURKA (Hsa)
- awd (abnormal wing discs): implicated via orthology, IEA based on NME1 (Hsa)
- Brd7-9 (Bromodomain containing 7/9): marker via orthology, IEA based on BRD7 (Hsa)
- capt (capulet): implicated via orthology, IEA based on SRV2 (Sce)
- CG31704 (uncharacterized protein): marker via orthology, IEA based on SPINK1 (Hsa)
- CG33177 (uncharacterized protein): marker via orthology, IEA based on PTGES (Hsa)
- CG33178 (uncharacterized protein): marker via orthology, IEA based on PTGES (Hsa)
- CycB (Cyclin B): marker via orthology, IEA based on CCNB1 (Hsa)
- CycG (Cyclin G): marker via orthology, IEA based on CCNG1 (Hsa)
- Daxx (Daxx-like protein): implicated via orthology, IEA based on DAXX (Hsa)
- DIP-alpha (Dpr-interacting protein alpha): marker via orthology, IEA based on NTM (Hsa)
- DIP-beta (Dpr-interacting protein beta): marker via orthology, IEA based on NTM (Hsa)
- DIP-epsilon (Dpr-interacting protein epsilon): marker via orthology, IEA based on NTM (Hsa)
- DIP-eta (Dpr-interacting protein eta): marker via orthology, IEA based on NTM (Hsa)
- DIP-gamma (Dpr-interacting protein gamma): marker via orthology, IEA based on NTM (Hsa)
- DIP-iota (Dpr-interacting protein iota): marker via orthology, IEA based on NTM (Hsa)
- DIP-kappa (Dpr-interacting protein kappa): marker via orthology, IEA based on NTM (Hsa)
- DIP-lambda (Dpr-interacting protein lambda): marker via orthology, IEA based on NTM (Hsa)
- DIP-theta (Dpr-interacting protein theta): marker via orthology, IEA based on NTM (Hsa)
- DIP-zeta (Dpr-interacting protein zeta): marker via orthology, IEA based on NTM (Hsa)
- Ercc1 (Ercc1): implicated via orthology, IEA based on ERCC1 (Hsa)
- GstT1 (Glutathione S transferase T1): implicated via orthology, IEA based on GSTT1 (Hsa)
- GstT2 (Glutathione S transferase T2): implicated via orthology, IEA based on GSTT1 (Hsa)
- GstT3 (Glutathione S transferase T3): implicated via orthology, IEA based on GSTT1 (Hsa)
- GstT4 (Glutathione S transferase T4): implicated via orthology, IEA based on GSTT1 (Hsa)
- Mgstl (Microsomal glutathione S-transferase-like): marker via orthology, IEA based on PTGES (Hsa)
- polo (polo): marker via orthology, IEA based on PLK1 (Hsa)
- Psi (P-element somatic inhibitor): marker via orthology, IEA based on FUBP1 (Hsa)
- Rbp1 (RNA-binding protein 1): marker via orthology, IEA based on SRSF3 (Hsa)
- Rbp1-like (Rbp1-like): marker via orthology, IEA based on SRSF3 (Hsa)
- run (runt): marker via orthology, IEA based on RUNX3 (Hsa)
- RunxA (Runt related A): marker via orthology, IEA based on RUNX3 (Hsa)
- RunxB (Runt related B): marker via orthology, IEA based on RUNX3 (Hsa)
- SPARC (Secreted protein, acidic, cysteine-rich): marker via orthology, IEA based on SPARC (Hsa)
- spn-A (spindle A): implicated via orthology, IEA based on RAD51 (Hsa)
- unc-104 (uncoordinated-104): implicated via orthology, IEA based on KIF1B (Hsa)
- Xpd (Xeroderma pigmentosum D): implicated via orthology, IEA based on ERCC2 (Hsa)

Further genes annotated to more specific terms (42):
- Akt (Akt kinase)
- aPKC (atypical protein kinase C)
- Bsg (Basigin)
- CG17239 (uncharacterized protein)
- CG32808 (uncharacterized protein)
- CG43658 (uncharacterized protein)
- CG5989 (uncharacterized protein)
- CG8299 (uncharacterized protein)
- CycD (Cyclin D)
- CycE (Cyclin E)
- Cyp12a4 (Cytochrome P450 12a4)
- Cyp12a5 (Cytochrome P450 12a5)
- Cyp12b2 (Cytochrome P450 12b2)
- Cyp12c1 (Cytochrome P450 12c1)
- Cyp12d1-d (Cytochrome P450 12d1 distal)
- Cyp12d1-p (Cytochrome P450 12d1 proximal)
- Cyp12e1 (Cytochrome P450 12e1)
- Cyp301a1 (Cytochrome P450 301a1)
- Cyp49a1 (Cytochrome P450 49a1)
- Dsor1 (Downstream of raf1)
- Fak (Focal adhesion kinase)
- Fas2 (Fasciclin 2)
- gbb (glass bottom boat)
- HDAC3 (Histone deacetylase 3)
- inaC (inactivation no afterpotential C)
- lic (licorne)
- Lkb1 (Lkb1 kinase)
- Mkk4 (MAP kinase kinase 4)
- mt:Cyt-b (mitochondrial Cytochrome b)
- Nrg (Neuroglian)
- osa (osa)
- p53 (p53)
- Pak (p21-activated kinase)
- Pkc53E (Protein C kinase 53E)
- Pten (Phosphatase and tensin homolog)
- Ras85D (Ras oncogene at 85D)
- Rho1 (Rho1)
- scw (screw)
- Ser12 (Serine protease 12)
- Smox (Smad on X)
- so (sine oculis)
- Timp (Tissue inhibitor of metalloproteases)

Disease: ovary epithelial cancer
An ovarian cancer that is derives from ovarian surface epithelium.
Identifier: DOID:2152
Synonyms: epithelial tumor of ovary; malignant epithelial tumor of ovary; ovarian epithelial cancer; ovarian surface epithelial-stromal tumor
Parent terms: is a ovarian cancer; is a carcinoma; is a Glandular and Epithelial Neoplasms
Child terms with annotated genes: malignant ovarian surface epithelial-stromal neoplasm (44); ovarian endometrial cancer (1)
